Organism: Caenorhabditis elegans
Source: WormBase anatomy annotations

Genes expressed here (33):
- alx-1 (Apoptosis-linked gene 2-interacting protein X 1): WBPaper00026869
- cdf-1 (Cation diffusion facilitator family protein 1;Zinc transporter 1): WBPaper00005255
- ceh-20 (Homeobox protein ceh-20): WBPaper00028766
- cki-2 (Cyclin-dependent kinase inhibitor domain-containing protein): WBPaper00034720
- cwn-2 (Protein Wnt-2): WBPaper00028436
- dab-1 (PID domain-containing protein): WBPaper00006219
- daf-12 (Nuclear hormone receptor HR3;Nuclear hormone receptor family member daf-12): WBPaper00004181
- ddb-1 (DNA damage-binding protein 1): WBPaper00028868
- dep-1 (Receptor-type tyrosine-protein phosphatase dep-1): WBPaper00025197
- dre-1 (F-box domain-containing protein;F-box protein dre-1): WBPaper00029151
- ect-2 (Protein ECT2): WBPaper00026774
- egl-17 (uncharacterized protein): WBPaper00003045
- egl-18 (Putative transcription factor egl-18): WBPaper00005609; WBPaper00006429
- eor-1 (C2H2-type domain-containing protein;Zinc finger protein): WBPaper00005344
- eor-2 (EOR-2): WBPaper00005344
- eps-8 (SAM domain-containing protein;SH3 domain-containing protein): WBPaper00027626
- gon-4 (GON-4-like protein): uncertain, WBPaper00004450
- let-765 (Protein strawberry notch homolog): WBPaper00036029
- lin-17 (Frizzled-4): WBPaper00002543
- lin-25 (Protein lin-25): WBPaper00003330
- lin-36 (Protein lin-36): WBPaper00003632
- lst-5 (C2H2-type domain-containing protein): WBPaper00050572
- mab-5 (Homeobox protein mab-5): WBPaper00001798
- mir-84 (ncRNA): WBPaper00025025
- mom-2 (Protein mom-2): WBPaper00028436
- pig-1 (Maternal embryonic leucine zipper kinase): uncertain, WBPaper00027680
- plx-1 (Sema domain-containing protein): WBPaper00005257; WBPaper00025240
- pry-1 (Axin-like protein pry-1): uncertain, WBPaper00005278
- sel-2 (Putative neurobeachin homolog): WBPaper00028987 | uncertain, WBPaper00005281
- sel-8 (Protein lag-3): uncertain, WBPaper00004207
- smp-1 (Sema domain-containing protein;Semaphorin-1A): WBPaper00025240
- sur-2 (Mediator of RNA polymerase II transcription subunit 23): WBPaper00002286
- vang-1 (Vang-like protein): WBPaper00032129

Structure: P7.ppp
post-embryonic cell of pedigree P7.ppp
Identifier: WBbt:0007266
Parent terms: is a post-embryonic cell
